# regulation of metal ion transport

Organism: Pseudomonas aeruginosa PAO1
Source: Gene Ontology annotations
Aspect: biological process
Evidence codes: IMP mutant phenotype

Any process that modulates the frequency, rate, or extent of metal ion transport. Metal ion transport is the directed movement of metal ions, any metal ion with an electric charge, into, out of or within a cell, or between cells, by means of some agent such as a transporter or pore.

Genes annotated directly (2):
- PA2050 (RNA polymerase sigma factor): involved in, IMP PMID:18086184
- PA0149 (ECF subfamily sigma-70 factor): involved in, IMP PMID:18086184

Further genes annotated to more specific terms (14):
- aprA (alkaline metalloproteinase)
- femA (ferric-mycobactin receptor FemA)
- foxI (ECF sigma factor FoxI)
- foxR (anti-sigma factor FoxR)
- np20 (transcriptional regulator)
- PA0471 (transmembrane sensor)
- PA0472 (RNA polymerase sigma factor)
- PA1300 (ECF subfamily sigma-70 factor)
- PA2093 (RNA polymerase sigma factor)
- PA3410 (ECF subfamily sigma-70 factor)
- PA3839 (sodium:sulfate symporter)
- PA3899 (RNA polymerase sigma factor)
- PA4896 (RNA polymerase sigma factor)
- trkA (potassium transporter inner membrane associated protein)

Identifier: GO:0010959
Parent terms: is a regulation of monoatomic ion transport
Regulates: regulates metal ion transport
Child terms with annotated genes: regulation of sodium ion transport (1); regulation of iron ion transport (10); regulation of potassium ion transport (2); regulation of zinc ion transport (1)
